Signature: Leukemia_Planaguma04_53genes
Species: Homo sapiens
Database: GeneSigDB
Description: Fig. 1. Gene cluster analysis. Gene expression values for the indicated genes are represented against the ratio between EEC or normal proliferative endometrium versus the calibration pool (atrophic endometrium)
Tissue: Leukemia
Study organism: Human
Platform: Custom cDNA Array
Source paper: PMID 15604243, Figure11

Genes (52):
- ADD3 (adducin 3)
- AREG (amphiregulin)
- ATP9B (ATPase phospholipid transporting 9B)
- B3GAT3 (beta-1,3-glucuronyltransferase 3)
- BTN2A1 (butyrophilin subfamily 2 member A1)
- C8A (complement C8 alpha chain)
- CEP290 (centrosomal protein 290)
- CNTF (ciliary neurotrophic factor)
- COPS2 (COP9 signalosome subunit 2)
- CREB1 (cAMP responsive element binding protein 1)
- CREBBP (CREB binding lysine acetyltransferase)
- CWF19L1 (CWF19 like cell cycle control factor 1)
- DDX5 (DEAD-box helicase 5)
- DNAJA2 (DnaJ heat shock protein family (Hsp40) member A2)
- ERO1A (endoplasmic reticulum oxidoreductase 1 alpha)
- ETV1 (ETS variant transcription factor 1)
- ETV5 (ETS variant transcription factor 5)
- FAM89B (family with sequence similarity 89 member B)
- FUCA1 (alpha-L-fucosidase 1)
- GBA1 (glucosylceramidase beta 1)
- GP2 (glycoprotein 2)
- GZMA (granzyme A)
- HTR1B (5-hydroxytryptamine receptor 1B)
- IP6K1 (inositol hexakisphosphate kinase 1)
- ITPKC (inositol-trisphosphate 3-kinase C)
- KYNU (kynureninase)
- MRPL3 (mitochondrial ribosomal protein L3)
- MS4A6A (membrane spanning 4-domains A6A)
- NCALD (neurocalcin delta)
- NDUFA2 (NADH:ubiquinone oxidoreductase subunit A2)
- NPTX1 (neuronal pentraxin 1)
- PDYN (prodynorphin)
- PGGT1B (protein geranylgeranyltransferase type I subunit beta)
- POLR2H (RNA polymerase II, I and III subunit H)
- POM121 (POM121 transmembrane nucleoporin)
- PRKAR1B (protein kinase cAMP-dependent type I regulatory subunit beta)
- PSMA3 (proteasome 20S subunit alpha 3)
- PTPDC1 (protein tyrosine phosphatase domain containing 1)
- RARRES1 (retinoic acid receptor responder 1)
- RPL11 (ribosomal protein L11)
- RPS4X (ribosomal protein S4 X-linked)
- RUNX1 (RUNX family transcription factor 1)
- RUVBL1 (RuvB like AAA ATPase 1)
- SELP (selectin P)
- SHD (Src homology 2 domain containing transforming protein D)
- SMYD2 (SET and MYND domain containing 2)
- SNAPC1 (small nuclear RNA activating complex polypeptide 1)
- ST6GAL1 (ST6 beta-galactoside alpha-2,6-sialyltransferase 1)
- USP31 (ubiquitin specific peptidase 31)
- VPS36 (vacuolar protein sorting 36 homolog)
- YES1 (YES proto-oncogene 1, Src family tyrosine kinase)
- ZBED1 (zinc finger BED-type containing 1)
